pharyngeal pouch
Danio rerio, FishEnrichr library Phenotype GeneRIF

Set type: genes linked to the term through PubMed papers that mention both

Genes (19):
alcama, dyrk1b, ephb4a, fgf8a, fgfrl1a, fgfrl1b, foxi1, fras1, gcm2, itga8, l1camb, pak2a, pax1b, prdm1a, shha, tbx1, vgll2a, wnt11, wnt4
